# female meiosis chromosome segregation

Organism: Drosophila melanogaster
Source: Gene Ontology annotations
Aspect: biological process
Evidence codes: IGI genetic interaction; IMP mutant phenotype

The cell cycle process in which genetic material, in the form of chromosomes, is organized and then physically separated and apportioned to two or more sets during the meiotic cell cycle in a female.

Genes annotated directly (15):
- Axs (Abnormal X segregation): involved in, IMP PMID:12646877; IMP PMID:2503421; IMP PMID:8349113
- cal1 (chromosome alignment defect 1): involved in, IMP PMID:24248385
- Cenp-C (Centromeric protein-C): involved in, IMP PMID:24248385
- east (enhanced adult sensory threshold): involved in, IMP PMID:12665554
- Klp3A (Kinesin-like protein at 3A): involved in, IMP PMID:4625747
- lwr (lesswright): involved in, IGI with nod PMID:11260265
- mei-218 (meiotic 218): involved in, IMP PMID:4625747
- mei-38 (meiotic 38): involved in, IMP PMID:4625747
- mei-41 (meiotic 41): involved in, IMP PMID:4625747
- mei-9 (meiotic 9): involved in, IMP PMID:4625747
- Mps1 (Monopolar spindle 1): involved in, IMP PMID:15823541; IMP PMID:6816677
- mtrm (matrimony): involved in, IMP PMID:14573476
- mus301 (mutagen-sensitive 301): involved in, IMP PMID:16888338
- mus304 (mutagen-sensitive 304): involved in, IMP PMID:10733527
- sub (subito): involved in, IGI with ncd PMID:11973304; IGI with nod PMID:11973304; IMP PMID:11973304

Identifier: GO:0016321
Parent terms: is a meiotic chromosome segregation; part of female meiotic nuclear division
